# 11 pairs of ribs

Organism: Homo sapiens
Source: Enrichr library DisGeNET
Set type: genes associated with a disease
Resource: https://www.disgenet.org

Genes (10):
LBR, RPS19, FLNB, RNU4ATAC, ATR, B3GALT6, CPAP, GPX4, SNRPB, SOX9
